Organism: Homo sapiens
Source: Harmonizome dataset GO Biological Process Annotations 2025
Set type: biological process
Association: gene-biological process associations from curated gene annotations
Measurement: association by literature curation

Genes (4):
DNA2 LRIG1 LRIG3 POLA1

Gene set: lagging strand elongation
The synthesis of DNA from a template strand in a net 3' to 5' direction. Lagging strand DNA elongation proceeds by discontinuous synthesis of short stretches of DNA, known as Okazaki fragments, from RNA primers; these fragments are then joined by DNA ligase. Although each segment of nascent DNA is synthesized in the 5' to 3' direction, the overall direction of lagging strand synthesis is 3' to 5', mirroring the progress of the replication fork. (Gene Ontology, GO_0006273)
Link: http://amigo.geneontology.org/amigo/term/GO:0006273
